Transcription factor: ZNF710 (zinc finger protein 710)
Species: Homo sapiens
Database: ChEA3 tissue library, fibroblast
Content: genes co-expressed with the factor in samples of this tissue

Co-expressed genes (300):
ATXN7L3, MAP7D1, NACC1, FSCN1, ERF, MAPKAPK2, NIBAN2, MYO9B, CEP170B, CDC42BPB, FURIN, PPP6R1, INTS1, CARM1, TRAF7, NELFB, AKT1, PIEZO1, ZC3H7B, SCAF1, ABL1, SYDE1, AP2A1, KLF16, DLST,
RGP1, PLXNA1, FKBP10, KIRREL1, LLGL1, REXO1, SPINDOC, DGKZ, TFE3, MPRIP, CAPN15, DBN1, SND1, PPP1R12C, FLNA, GNA11, SBNO2, CSNK1G2, BCAR1, CIC, GNB2, DAB2IP, MINK1, EXOC7, CLIP2,
ARHGDIA, PPP1R9B, TTYH3, RRBP1, CNOT12, RAB11FIP5, RASA3, BLTP2, GNAI2, PLEKHM2, FAM168B, U2AF2, SCRIB, UPF1, LRFN4, ERGIC1, ANXA6, PRR12, PTPA, SRC, TSC22D4, DNM2, BCL9L, PRRC2A, EIF4G1,
TEKTIP1, BAG6, MOGS, INPPL1, MGRN1, GNA12, SLC4A2, RAB35, MLLT1, AP2A2, LASP1, ANAPC2, VAV2, RAPGEF1, CHPF2, CANT1, GRK2, SMG5, SELENON, HIRA, TAOK2, ZNF598, WDTC1, ARHGAP23, RABL6,
PCNX3, YKT6, CCAR2, USF2, PLCB3, SYMPK, SEC16A, FZR1, DAPK3, SEC61A1, TNRC18, ZNF865, GCN1, GNB1, MRC2, CLSTN1, RPTOR, GIPC1, FLII, RAB11FIP3, RAI1, NDST1, ARHGEF11, RPS6KA4, MMP14,
LIMK1, DLG4, HDAC7, CHTF8, ZBTB7B, SENP3, TMEM259, SH3BP5L, SAMD4B, ANKRD52, ATAD3A, ISY1-RAB43, PHRF1, ABR, PRKACA, PPP1R18, MTA1, WIZ, ECE1, RAB5C, TLN1, ARHGEF40, GLYR1, UBTF, FBXL19,
TBC1D16, DVL1, ZNF512B, ULK1, PNPLA6, BTBD2, GANAB, EMILIN1, NFE2L1, NCOR2, TMEM250, LAMP1, TYK2, GALNT2, SKI, ATP2A2, LZTS2, TLE5, FLNC, APH1A, PRKCSH, REPIN1, SCYL1, NPLOC4, CENPB,
TMEM184B, PLXNB2, MEGF8, HNRNPUL2-BSCL2, ZDHHC8, GATAD2A, TRRAP, VARS1, HOMER3, COL6A2, TCF3, MGAT4B, TBC1D9B, TSPAN17, STRN4, GRINA, GPR107, GSK3A, USP5, PTBP1, INF2, SLC39A7, SZRD1, ARFGAP1, ACIN1,
MAST2, MEF2D, RAVER1, TNPO2, SLC16A3, OSBPL5, PLEC, CLUH, ARHGEF25, HGS, XPO6, FBRS, PTK7, PSMD3, ACTN4, ATN1, PLXND1, TMEM214, ZNF777, KIFC3, PIP5K1C, PBX2, MYO1C, P4HB, CPSF1,
CMTR1, DENND5A, ZMIZ2, LEMD2, KDM2A, SUPT5H, IRAK1, PEX5, WDR82, YAP1, EHBP1L1, UBE3C, ZDHHC5, EXTL3, MAP4, NOP9, MCM3AP, TMEM240, SDF4, RIC8A, UBA1, UBE2Z, HDGF, MICALL1, LDB1,
PLCG1, POFUT2, TBKBP1, LRRC59, CACTIN, SLC12A4, RIN3, PXN, GPSM1, EEF2, PHC2, ELK1, C15orf62, ATP8B2, BCL2L2, BAHCC1, ZNF646, RBM15B, SMTN, NUMA1, CAPN1, KCTD17, ADD1, UBXN6, NEURL4,
RP11-958N24.1, CLPTM1, SLC2A4RG, PI4KA, CIZ1, DHX37, KIF7, CTSZ, FKBP8, SUPT6H, VPS37C, CAVIN1, NLGN2, MAN2B1, SURF4, SLC38A10, SHC1, ADCY3, EVI5L, HK1, EHD1, GDI1, DNAJB2, RNF31, ADGRA2
